cfa-miR-329b
Canis lupus familiaris, miRDB v6.0

Method: targets predicted by MirTarget, scored from 50 to 100; a score above 80 is most likely real

Predicted targets, score 80 to 90 (40):
- AMOTL1 (angiomotin like 1)
- ARL4C (ADP ribosylation factor like GTPase 4C)
- BRWD3 (bromodomain and WD repeat domain containing 3)
- CD80 (CD80 molecule)
- CFAP58 (cilia and flagella associated protein 58)
- DAAM1 (dishevelled associated activator of morphogenesis 1)
- DENND4A (DENN domain containing 4A)
- DIRAS2 (DIRAS family GTPase 2)
- E2F1 (E2F transcription factor 1)
- FAM184A (family with sequence similarity 184 member A)
- G3BP1 (G3BP stress granule assembly factor 1)
- IL21 (interleukin 21)
- KCNH5 (potassium voltage-gated channel subfamily H member 5)
- KCNS1 (potassium voltage-gated channel modifier subfamily S member 1)
- KIF2A (kinesin family member 2A)
- KIF3C (kinesin family member 3C)
- KRIT1 (KRIT1 ankyrin repeat containing)
- LOC102156842 (lipopolysaccharide-binding protein-like)
- LOC480510 (alanyl-tRNA editing protein Aarsd1)
- MAT2B (methionine adenosyltransferase 2B)
- MBLAC2 (metallo-beta-lactamase domain containing 2)
- PDE5A (phosphodiesterase 5A)
- PHAF1 (phagosome assembly factor 1)
- PITPNB (phosphatidylinositol transfer protein beta)
- POU2F1 (POU class 2 homeobox 1)
- PRMT8 (protein arginine methyltransferase 8)
- REST (RE1 silencing transcription factor)
- RNF38 (ring finger protein 38)
- RPE (ribulose-5-phosphate-3-epimerase)
- RTL5 (retrotransposon Gag like 5)
- SF3B3 (splicing factor 3b subunit 3)
- SIAH1 (siah E3 ubiquitin protein ligase 1)
- SLC30A5 (solute carrier family 30 member 5)
- SMG8 (SMG8 nonsense mediated mRNA decay factor)
- SPATA2 (spermatogenesis associated 2)
- SSH1 (slingshot protein phosphatase 1)
- TAOK1 (TAO kinase 1)
- TYMS (thymidylate synthetase)
- WDR82 (WD repeat domain 82)
- ZNF572 (zinc finger protein 572)

Predicted targets, score 90 to 100 (16):
- BLCAP (BLCAP apoptosis inducing factor)
- BMERB1 (bMERB domain containing 1)
- CDCP1 (CUB domain containing protein 1)
- DLGAP4 (DLG associated protein 4)
- FAM110B (family with sequence similarity 110 member B)
- GABRQ (gamma-aminobutyric acid type A receptor subunit theta)
- INSM2 (INSM transcriptional repressor 2)
- LOC106557449 (alveolar macrophage chemotactic factor-like)
- LOC487476 (rho GTPase-activating protein 11A)
- PPP2R3B (protein phosphatase 2 regulatory subunit B''beta)
- PTBP2 (polypyrimidine tract binding protein 2)
- RAD1 (RAD1 checkpoint DNA exonuclease)
- SHB (SH2 domain containing adaptor protein B)
- TENT4B (terminal nucleotidyltransferase 4B)
- TMEM245 (transmembrane protein 245)
- VAMP7 (vesicle associated membrane protein 7)

Transcript models since retired from RefSeq, score 80 or more (90):
- XM_005615596
- XM_005616993
- XM_005616994
- XM_005616998
- XM_005616999
- XM_005619278
- XM_005620161
- XM_005626810
- XM_005626811
- XM_005626812
- XM_005626815
- XM_005626816
- XM_005628839
- XM_005628841
- XM_005628842
- XM_005628897
- XM_005628898
- XM_005628899
- XM_005630978
- XM_005630979
- XM_005632641
- XM_005633346
- XM_005633348
- XM_005634339
- XM_005634340
- XM_005635008
- XM_005635009
- XM_005635047
- XM_005637440
- XM_005638474
- XM_005639043
- XM_005639044
- XM_005639045
- XM_005639046
- XM_005640601
- XM_005640714
- XM_005641011
- XM_005641012
- XM_005641014
- XM_005641045
- XM_014106710
- XM_014106711
- XM_014106901
- XM_014107026
- XM_014107950
- XM_014108586
- XM_014109194
- XM_014109274
- XM_014109275
- XM_014109276
- XM_014109378
- XM_014109885
- XM_014110140
- XM_014110854
- XM_014111042
- XM_014111298
- XM_014111339
- XM_014111710
- XM_014111851
- XM_014113149
- XM_014113379
- XM_014113665
- XM_014113666
- XM_014114351
- XM_014115956
- XM_014117861
- XM_014118643
- XM_014118644
- XM_014118822
- XM_014118938
- XM_014119231
- XM_014119427
- XM_014119695
- XM_014120403
- XM_014120405
- XM_014120406
- XM_014121703
- XM_014121707
- XM_014121712
- XM_014121715
- XM_014121721
- XM_014122616
- XM_014122617
- XM_535503
- XM_540737
- XM_542756
- XM_544601
- XM_844587
- XM_848173
- XM_860394
